MP_ABNORMAL_SUSCEPTIBILITY_TO_FLAVIVIRIDAE_INFECTION
Mus musculus, MSigDB 2026.2.Mm, Mammalian Phenotype Ontology

any anomaly in the likelihood that an organism will develop ill effects from infection with one of the small enveloped viruses with positive-sense, non-segmented RNA genomes of approximately 9.0-13 kb or from components of or toxins produced by a virus from this Family

Exact source: MP:0020942

Members (10):
Cgas Dhx58 Il34 Mavs Mmp9 Polg Rigi Sarm1 Selenok Stat2
